# diabetes mellitus

Organism: Mus musculus
Source: PTMsigDB
Category: disease-associated sites curated by PhosphoSitePlus

Proteins with sites that go up (8):
- P25976: S389 up
- Mapt (microtubule-associated protein tau): S554 up; S714 up; PMID 22961084
- Mpc2 (mitochondrial pyruvate carrier 2): K26-ac up; K19-ac up
- Ppp1r12a (protein phosphatase 1, regulatory subunit 12A): T852 up; PMID 32182257
- Nos1 (nitric oxide synthase 1, neuronal): S1412 up; PMID 33434144
- Rela (Rela proto-oncogene, NFKB subunit): K310-ac up
- Gsk3b (glycogen synthase kinase 3 beta): S9 up; PMID 35358489
- Akt1 (Akt serine/threonine kinase 1): S473 up; PMID 35358489

Proteins with sites that go down (9):
- Acaca (acetyl-Coenzyme A carboxylase alpha): S79 down; PMID 34425110
- Cryaa (crystallin, alpha A): S171 down; PMID 29467334
- Fscn1 (fascin actin-bundling protein 1): S39 down; PMID 28855604
- Mapk7 (mitogen-activated protein kinase 7): K22-sm down; K6-sm down
- Nfe2l2 (nuclear factor, erythroid derived 2, like 2): S40 down; PMID 24967692
- Nos3 (nitric oxide synthase 3, endothelial cell): S1176 down; Y80 down; PMID 34116361, 32653904
- Pdha1 (pyruvate dehydrogenase E1 alpha 1): S232 down; PMID 34988082
- Prkaa1 (protein kinase, AMP-activated, alpha 1 catalytic subunit): S172 down; PMID 33400924
- Yap1 (yes-associated protein 1): S112 down; PMID 35358489
